# Gata1 (GATA binding protein 1)

Organism: Mus musculus
Source: TransmiR v3, ChIP-seq

Level 1: binding at a predicted promoter (266):
mmu-let-7a-2, mmu-let-7i, mmu-mir-100, mmu-mir-101a, mmu-mir-101c, mmu-mir-107, mmu-mir-10a, mmu-mir-1187, mmu-mir-1197, mmu-mir-12180, mmu-mir-12181, mmu-mir-12184, mmu-mir-12185, mmu-mir-12186, mmu-mir-12188, mmu-mir-12191, mmu-mir-12192, mmu-mir-12193, mmu-mir-12197, mmu-mir-12200, mmu-mir-12201, mmu-mir-12202, mmu-mir-12205, mmu-mir-12206, mmu-mir-1231,
mmu-mir-124-1, mmu-mir-125b-1, mmu-mir-126a, mmu-mir-128-2, mmu-mir-132, mmu-mir-135b, mmu-mir-138-2, mmu-mir-141, mmu-mir-142b, mmu-mir-144, mmu-mir-146b, mmu-mir-1668, mmu-mir-17, mmu-mir-188, mmu-mir-1893, mmu-mir-18a, mmu-mir-1905, mmu-mir-1927, mmu-mir-1934, mmu-mir-1945, mmu-mir-1946b, mmu-mir-1948, mmu-mir-1956, mmu-mir-1962, mmu-mir-1964,
mmu-mir-1968, mmu-mir-1970b, mmu-mir-1970c, mmu-mir-19a, mmu-mir-19b-1, mmu-mir-200c, mmu-mir-203, mmu-mir-20a, mmu-mir-212, mmu-mir-219b, mmu-mir-28b, mmu-mir-297a-2, mmu-mir-297a-3, mmu-mir-297a-4, mmu-mir-297b, mmu-mir-297c, mmu-mir-299a, mmu-mir-3063, mmu-mir-3075, mmu-mir-3078, mmu-mir-3079, mmu-mir-3080, mmu-mir-3083b, mmu-mir-3086, mmu-mir-3089,
mmu-mir-3093, mmu-mir-3098, mmu-mir-3099, mmu-mir-3109, mmu-mir-323, mmu-mir-326, mmu-mir-328, mmu-mir-329, mmu-mir-330, mmu-mir-342, mmu-mir-344f, mmu-mir-3473c, mmu-mir-3473f, mmu-mir-362, mmu-mir-379, mmu-mir-380, mmu-mir-3963, mmu-mir-3965, mmu-mir-411, mmu-mir-451a, mmu-mir-451b, mmu-mir-466a, mmu-mir-466b-1, mmu-mir-466b-2, mmu-mir-466b-3,
mmu-mir-466b-4, mmu-mir-466b-5, mmu-mir-466b-6, mmu-mir-466b-7, mmu-mir-466b-8, mmu-mir-466c-1, mmu-mir-466c-2, mmu-mir-466c-3, mmu-mir-466d, mmu-mir-466e, mmu-mir-466f-1, mmu-mir-466f-2, mmu-mir-466f-3, mmu-mir-466g, mmu-mir-466h, mmu-mir-466l, mmu-mir-466m, mmu-mir-466n, mmu-mir-466o, mmu-mir-466p, mmu-mir-467a-1, mmu-mir-467a-10, mmu-mir-467a-2, mmu-mir-467a-3, mmu-mir-467a-4,
mmu-mir-467a-5, mmu-mir-467a-6, mmu-mir-467a-7, mmu-mir-467a-8, mmu-mir-467a-9, mmu-mir-467b, mmu-mir-467c, mmu-mir-467d, mmu-mir-467e, mmu-mir-467h, mmu-mir-484, mmu-mir-497b, mmu-mir-500, mmu-mir-501, mmu-mir-504, mmu-mir-5104b, mmu-mir-5113, mmu-mir-5119, mmu-mir-5124a, mmu-mir-5129, mmu-mir-5136, mmu-mir-532, mmu-mir-5615-1, mmu-mir-5620, mmu-mir-5625,
mmu-mir-5627, mmu-mir-5710, mmu-mir-6236, mmu-mir-6239, mmu-mir-6244, mmu-mir-6336, mmu-mir-6339, mmu-mir-6347, mmu-mir-6369, mmu-mir-6376, mmu-mir-6380, mmu-mir-6390, mmu-mir-6397, mmu-mir-6399, mmu-mir-6402, mmu-mir-6408, mmu-mir-6409, mmu-mir-6410, mmu-mir-6415, mmu-mir-6481, mmu-mir-652, mmu-mir-6537, mmu-mir-6539, mmu-mir-669a-1, mmu-mir-669a-10,
mmu-mir-669a-11, mmu-mir-669a-12, mmu-mir-669a-2, mmu-mir-669a-3, mmu-mir-669a-4, mmu-mir-669a-5, mmu-mir-669a-6, mmu-mir-669a-7, mmu-mir-669a-8, mmu-mir-669a-9, mmu-mir-669b, mmu-mir-669c, mmu-mir-669d, mmu-mir-669d-2, mmu-mir-669e, mmu-mir-669f, mmu-mir-669g, mmu-mir-669h, mmu-mir-669i, mmu-mir-669j, mmu-mir-669k, mmu-mir-669l, mmu-mir-669m-1, mmu-mir-669m-2, mmu-mir-669o,
mmu-mir-669p-1, mmu-mir-669p-2, mmu-mir-671, mmu-mir-677, mmu-mir-686, mmu-mir-688, mmu-mir-6903, mmu-mir-6913, mmu-mir-6929, mmu-mir-6939, mmu-mir-6948, mmu-mir-695, mmu-mir-6961, mmu-mir-6977, mmu-mir-6978, mmu-mir-6980, mmu-mir-6981, mmu-mir-6988, mmu-mir-7007, mmu-mir-701, mmu-mir-7011, mmu-mir-7014, mmu-mir-7015, mmu-mir-7029, mmu-mir-7033,
mmu-mir-7039, mmu-mir-7040, mmu-mir-7044, mmu-mir-7046, mmu-mir-7048, mmu-mir-7067, mmu-mir-7071, mmu-mir-7084, mmu-mir-7085, mmu-mir-7088, mmu-mir-7089, mmu-mir-709, mmu-mir-7212, mmu-mir-7213, mmu-mir-7223, mmu-mir-7227, mmu-mir-7236, mmu-mir-758, mmu-mir-7652, mmu-mir-7656, mmu-mir-7658, mmu-mir-7672, mmu-mir-7673, mmu-mir-7677, mmu-mir-7683,
mmu-mir-7685, mmu-mir-802, mmu-mir-804, mmu-mir-8090, mmu-mir-8091, mmu-mir-8099-1, mmu-mir-8100, mmu-mir-8115, mmu-mir-8116, mmu-mir-8119, mmu-mir-8120, mmu-mir-879, mmu-mir-9-1, mmu-mir-92a-1, mmu-mir-9b-2, mmu-mir-9b-3

Level 2: binding at a promoter supported by high-throughput data (294):
mmu-let-7a-1, mmu-let-7d, mmu-let-7f-1, mmu-let-7g, mmu-mir-101b, mmu-mir-103-1, mmu-mir-103-2, mmu-mir-105, mmu-mir-106b, mmu-mir-10b, mmu-mir-1190, mmu-mir-124-2, mmu-mir-1249, mmu-mir-128-1, mmu-mir-1291, mmu-mir-1306, mmu-mir-140, mmu-mir-142a, mmu-mir-148a, mmu-mir-148b, mmu-mir-149, mmu-mir-151, mmu-mir-153, mmu-mir-182, mmu-mir-183,
mmu-mir-1843b, mmu-mir-185, mmu-mir-186, mmu-mir-1892, mmu-mir-1894, mmu-mir-1898, mmu-mir-1902, mmu-mir-1907, mmu-mir-1929, mmu-mir-1930, mmu-mir-1931, mmu-mir-1933, mmu-mir-1938, mmu-mir-193a, mmu-mir-193b, mmu-mir-1943, mmu-mir-1947, mmu-mir-1950, mmu-mir-1958, mmu-mir-1966, mmu-mir-1967, mmu-mir-1981, mmu-mir-1982, mmu-mir-207, mmu-mir-210,
mmu-mir-21a, mmu-mir-22, mmu-mir-223, mmu-mir-23b, mmu-mir-24-1, mmu-mir-25, mmu-mir-26a-2, mmu-mir-27b, mmu-mir-2861, mmu-mir-29a, mmu-mir-29b-1, mmu-mir-29b-2, mmu-mir-29c, mmu-mir-3058, mmu-mir-3060, mmu-mir-3061, mmu-mir-3062, mmu-mir-3064, mmu-mir-3069, mmu-mir-3076, mmu-mir-3077, mmu-mir-3082, mmu-mir-3084-1, mmu-mir-3084-2, mmu-mir-3094,
mmu-mir-3095, mmu-mir-3097, mmu-mir-30a, mmu-mir-30c-1, mmu-mir-30c-2, mmu-mir-30d, mmu-mir-30e, mmu-mir-3101, mmu-mir-3103, mmu-mir-3112, mmu-mir-32, mmu-mir-320, mmu-mir-33, mmu-mir-331, mmu-mir-339, mmu-mir-340, mmu-mir-343, mmu-mir-345, mmu-mir-3473a, mmu-mir-3473d, mmu-mir-3473e, mmu-mir-3535, mmu-mir-3569, mmu-mir-3572, mmu-mir-3618,
mmu-mir-365-1, mmu-mir-3960, mmu-mir-466q, mmu-mir-486a, mmu-mir-491, mmu-mir-505, mmu-mir-5098, mmu-mir-5100, mmu-mir-5106, mmu-mir-5116, mmu-mir-5121, mmu-mir-5122, mmu-mir-5123, mmu-mir-5125, mmu-mir-5128, mmu-mir-5130, mmu-mir-5131, mmu-mir-5133, mmu-mir-5134, mmu-mir-546, mmu-mir-5616, mmu-mir-5618, mmu-mir-5619, mmu-mir-5621, mmu-mir-5622,
mmu-mir-5623, mmu-mir-6359, mmu-mir-6371, mmu-mir-6374, mmu-mir-6403, mmu-mir-6407, mmu-mir-6418, mmu-mir-6540, mmu-mir-6541, mmu-mir-664, mmu-mir-676, mmu-mir-6769b, mmu-mir-678, mmu-mir-687, mmu-mir-6897, mmu-mir-6898, mmu-mir-6899, mmu-mir-6900, mmu-mir-6904, mmu-mir-6905, mmu-mir-6907, mmu-mir-6911, mmu-mir-6912, mmu-mir-6916, mmu-mir-6917,
mmu-mir-6919, mmu-mir-6920, mmu-mir-6921, mmu-mir-6922, mmu-mir-6928, mmu-mir-693, mmu-mir-6930, mmu-mir-6931, mmu-mir-6934, mmu-mir-6935, mmu-mir-6942, mmu-mir-6943, mmu-mir-6945, mmu-mir-6946, mmu-mir-6947, mmu-mir-6951, mmu-mir-6952, mmu-mir-6954, mmu-mir-6955, mmu-mir-6956, mmu-mir-6957, mmu-mir-6958, mmu-mir-6959, mmu-mir-6962, mmu-mir-6965,
mmu-mir-6966, mmu-mir-6967-1, mmu-mir-6967-2, mmu-mir-6968, mmu-mir-697, mmu-mir-6970, mmu-mir-6971, mmu-mir-6974, mmu-mir-6975, mmu-mir-6976, mmu-mir-6979, mmu-mir-6984, mmu-mir-6986, mmu-mir-6989, mmu-mir-6990, mmu-mir-6993, mmu-mir-6994, mmu-mir-6998, mmu-mir-6999, mmu-mir-700, mmu-mir-7001, mmu-mir-7002, mmu-mir-7003, mmu-mir-7006, mmu-mir-7008,
mmu-mir-7009, mmu-mir-7013, mmu-mir-7016, mmu-mir-7017, mmu-mir-7018, mmu-mir-7019, mmu-mir-7020, mmu-mir-7021, mmu-mir-7023, mmu-mir-7024, mmu-mir-7026, mmu-mir-7027, mmu-mir-7030, mmu-mir-7031, mmu-mir-7032, mmu-mir-7034, mmu-mir-7036a, mmu-mir-7036b, mmu-mir-7037, mmu-mir-704, mmu-mir-7041, mmu-mir-7042, mmu-mir-7049, mmu-mir-705, mmu-mir-7051,
mmu-mir-7053, mmu-mir-7054, mmu-mir-706, mmu-mir-7063, mmu-mir-7064, mmu-mir-7065, mmu-mir-7068, mmu-mir-7069, mmu-mir-707, mmu-mir-7073, mmu-mir-7074, mmu-mir-7075, mmu-mir-7077, mmu-mir-7078, mmu-mir-7079, mmu-mir-7080, mmu-mir-7081, mmu-mir-7082, mmu-mir-7083, mmu-mir-7087, mmu-mir-7090, mmu-mir-7115, mmu-mir-7116, mmu-mir-7119, mmu-mir-719,
mmu-mir-7219, mmu-mir-7225, mmu-mir-7237, mmu-mir-7238, mmu-mir-744, mmu-mir-7578, mmu-mir-760, mmu-mir-7647, mmu-mir-7648, mmu-mir-7650, mmu-mir-7651, mmu-mir-7653, mmu-mir-7655, mmu-mir-7657, mmu-mir-7660, mmu-mir-7662, mmu-mir-7663, mmu-mir-7664, mmu-mir-7665, mmu-mir-7667, mmu-mir-7669, mmu-mir-767, mmu-mir-7674, mmu-mir-7675, mmu-mir-7676-1,
mmu-mir-7676-2, mmu-mir-7682, mmu-mir-7687, mmu-mir-7a-1, mmu-mir-8093, mmu-mir-8094, mmu-mir-8097, mmu-mir-8098, mmu-mir-8101, mmu-mir-8102, mmu-mir-8106, mmu-mir-8107, mmu-mir-8108, mmu-mir-8112, mmu-mir-8114, mmu-mir-8118, mmu-mir-877, mmu-mir-93, mmu-mir-96
